# Uncharacterized-5 iModulon

Organism: Pseudomonas aeruginosa PAO1
Source: iModulonDB, dataset precise411
Method: independent component analysis of an RNA expression compendium
Expression variance explained: 0.09%

Member genes:
- PA0223: dihydrodipicolinate synthetase [Amino acid transport and metabolism]
- PA0224: class II aldolase/adducin domain-containing protein [Carbohydrate transport and metabolism]
- PA0225: transcriptional regulator [Transcription]
- PA2143: hypothetical protein [Function unknown]
- nosZ (PA3392): nitrous-oxide reductase [Energy production and conversion]
- PA4121: hypothetical protein [Secondary metabolites biosynthesis, transport, and catabolism]
- PA4122: hypothetical protein [Secondary metabolites biosynthesis, transport, and catabolism]
- hpcC (PA4123): 5-carboxy-2-hydroxymuconate semialdehyde dehydrogenase [Energy production and conversion]

Category: Uncharacterized
